Disease: Delta-Beta Thalassemia
Species: Homo sapiens
Database: DisGeNET, all sources
UMLS: C0271985
Class: Disease or Syndrome

Score 0.3 or more (3):
HBB HBD HBG1

Score below 0.1, mostly text-mined (9):
- HBA2 (hemoglobin subunit alpha 2)
- HBA1 (hemoglobin subunit alpha 1)
- HBFQTL2 (hereditary persistence of fetal hemoglobin, heterocellular)
- HBG2 (hemoglobin subunit gamma 2)
- GATA1 (GATA binding protein 1)
- HPFH2 (hereditary persistence of fetal hemoglobin, heterocellular, Indian type)
- PSMB6 (proteasome 20S subunit beta 6)
- YY1 (YY1 transcription factor)
- DLL1 (delta like canonical Notch ligand 1)
